hsa-miR-1270
Homo sapiens, ENCORI (starBase), predicted sites supported by Argonaute CLIP-seq

Targets (1616):
A4GALT, AAGAB, AAK1, AAR2, AARS1, ABCA7, ABCC10, ABCC5, ABHD14B, ABHD2, ABL1, ABL2, ABLIM1, AC007192.1, AC009070.1, AC010323.1, AC120057.2, AC132217.2, ACP2, ACSL1, ACTN1, ACYP1, ADAM10, ADAM9, ADAMTS1,
ADAMTS9, ADAR, ADCY3, ADCY6, ADGRG1, ADI1, ADM2, AEN, AFF4, AFMID, AFP, AGAP3, AGFG1, AGFG2, AGPAT5, AGR2, AHCYL2, AHDC1, AHNAK, AHR, AICDA, AIF1L, AKAP1, AKAP13, AKT1,
AL031708.1, AL096711.2, AL139300.1, AL391628.1, AL441992.2, ALB, ALCAM, ALDH9A1, ALG11, ALKBH5, ALPL, AMD1, AMER1, AMMECR1L, AMOTL2, AMPD2, ANAPC7, ANK3, ANKFY1, ANKRD52, ANPEP, ANTXR1, ANTXR2, AP000295.1, AP000781.2,
AP000944.5, AP001931.2, AP1G1, AP2B1, APAF1, APC, APH1A, APLP2, APMAP, APP, APRT, AR, ARCN1, ARF3, ARFGAP1, ARHGAP1, ARHGAP29, ARHGAP5, ARHGDIA, ARHGEF2, ARID1B, ARID3B, ARID5B, ARK2C, ARK2N,
ARL1, ARL5B, ARLN, ARNT, ARPC3, ARPIN, ARRB1, ARRB2, ARSB, ASAP2, ASIC1, ASXL1, ATF7IP, ATL1, ATMIN, ATP11A, ATP11B, ATP13A2, ATP13A3, ATP1A1, ATP1A2, ATP1B3, ATP2A2, ATP2B2, ATP2B4,
ATP5PB, ATP6V1B2, ATP7B, ATP8A1, ATP9A, ATRX, ATXN1, ATXN2L, ATXN7, B2M, B4GALT1, B4GALT5, BACH1, BACH2, BAP1, BAZ2A, BCAM, BCAP31, BCAR1, BCAT1, BCL2L11, BCL2L2, BCL3, BCL7A, BCORL1,
BICD1, BLOC1S6, BLTP3A, BMPR1A, BMPR2, BRAF, BRMS1L, BSG, BST1, BTBD7, BTF3L4, BTG2, C19orf47, C1orf198, C1orf216, C1orf52, C1S, C20orf96, C9orf40, CABLES1, CACNA1C, CACNG4, CACUL1, CADM3, CALB2,
CALCOCO2, CALM3, CALR, CAMK2N1, CAMSAP3, CANX, CAPN15, CAPRIN1, CAPZA1, CAPZB, CARD10, CARNMT1, CASP2, CASP7, CAVIN2, CBFA2T3, CBFB, CBL, CBX1, CBX2, CCDC117, CCDC43, CCDC86, CCDC88A, CCDC97,
CCDC9B, CCL22, CCN2, CCND2, CCND3, CCNG1, CCNL1, CCNL2, CCNT1, CCNT2, CCNYL1, CCSER2, CD109, CD276, CD302, CD74, CD83, CD93, CDC37, CDC42EP2, CDC42EP3, CDC42SE1, CDC42SE2, CDC73, CDCA8,
CDH5, CDIP1, CDK17, CDK6, CDKN1A, CDON, CDS2, CDYL, CEBPB, CELSR2, CEP164, CERS6, CFL2, CGGBP1, CGN, CHAF1B, CHD3, CHD7, CHKA, CHML, CHMP7, CHSY1, CHTF8, CIPC, CITED2,
CLCN6, CLDN11, CLDN12, CLIC4, CLIP1, CLIP2, CLIP4, CMC2, CMIP, CMTM7, CNIH2, CNOT6, CNOT9, CNST, CNTN2, COL18A1, COL1A1, COL4A1, COL4A2, COL6A2, COL6A3, COP1, COPG1, COPS7B, COPZ1,
COQ10B, COQ8A, COQ9, CORO1C, COX8A, COXFA4, CPEB4, CPOX, CPS1, CPSF2, CPSF7, CRAMP1, CREB3L2, CREB5, CRLF3, CRTAP, CRTC1, CRYBG3, CRYZ, CSDE1, CSF1, CSNK1D, CSNK1E, CSNK1G1, CSNK2A1,
CSRNP2, CSRP1, CTDSPL2, CTNND1, CTNS, CTSB, CTSD, CTTNBP2NL, CUL4B, CUX1, CXCL12, CXCL8, CXCR4, CXXC5, CYB561A3, CYB5B, CYFIP2, CYP26B1, CYTH3, DAAM2, DAG1, DAZAP2, DBF4B, DBT, DCAF7,
DCAKD, DCBLD2, DCP1A, DCP2, DCUN1D4, DDAH1, DDI2, DDX17, DDX24, DDX3X, DDX6, DENND11, DENND4B, DENND5B, DERPC, DGCR2, DGCR8, DGKE, DHCR24, DHCR7, DHX33, DHX8, DICER1, DIRAS1, DIXDC1,
DKK3, DLC1, DLX1, DNAJB6, DOCK1, DOCK4, DPAGT1, DPF2, DPH2, DPY19L3, DPY19L4, DPYSL2, DPYSL3, DR1, DSC2, DST, DUSP16, DUSP3, DUSP5, DUSP6, DUSP7, DUSP9, DVL3, DYNLL2, DYRK1A,
DYRK3, E2F2, E2F3, ECE1, EDA, EDEM1, EDIL3, EEA1, EFHD1, EFR3A, EHD4, EHF, EIF1, EIF1AX, EIF2AK1, EIF4B, EIF4E2, EIF4EBP2, EIF4G1, EIF5, EIF6, ELF3, ELK1, ELK4, ELL2,
ELMOD2, ELN, ELOVL1, ELOVL5, EMC10, EMC4, ENAH, ENC1, ENPP5, ENTPD1, EP300, EPB41, EPB41L4B, EPM2AIP1, EPN2, ERBB3, ERC1, ERCC3, ERCC6, ERMP1, ERO1A, ESAM, ESYT1, ESYT2, ETNK1,
ETS1, EXOC7, F5, FADD, FADS1, FADS2, FAHD1, FAIM2, FAM107A, FAM107B, FAM171A1, FAM217B, FAM222B, FAM3A, FAM78A, FAM8A1, FAR1, FBN1, FBRS, FBXL16, FBXL20, FBXO21, FBXO28, FBXO32, FDFT1,
FECH, FEM1C, FGF2, FGFR2, FHIP2A, FIGNL2, FITM2, FIZ1, FJX1, FKBP1A, FKBP4, FKRP, FKTN, FLNA, FMN2, FMNL3, FN1, FNBP4, FNDC3B, FOSL1, FOXJ2, FOXK1, FOXK2, FOXM1, FOXO1,
FOXO3, FOXP1, FOXP4, FOXRED2, FRAT1, FRS2, FSTL1, FTO, FUBP3, FURIN, FUT1, FXR2, G3BP2, GAA, GAB2, GABARAP, GABARAPL2, GABPA, GABPB2, GALNT10, GALNT7, GARNL3, GARRE1, GART, GAS7,
GATAD1, GATAD2B, GBA2, GCN1, GFPT2, GGCT, GID8, GIGYF1, GINS1, GIT1, GJC1, GLCE, GLE1, GLI2, GLI3, GLMP, GLRX5, GMFB, GNA13, GNAI2, GNAI3, GNAO1, GNB1, GNB4, GNE,
GNG12, GNG2, GNG4, GNL3L, GNPDA1, GOLGA1, GOLGA3, GOLGA7, GOLPH3, GPCPD1, GPR107, GPRC5A, GPRIN1, GPRIN3, GPX3, GRAMD2B, GRB10, GRB2, GRHL2, GRHL3, GRINA, GRK3, GRPEL2, GTF3C1, GTF3C4,
GTPBP1, GYS1, H3-3B, H6PD, HABP4, HADHA, HAS3, HDAC2, HDGF, HDLBP, HECTD2, HEG1, HELZ, HERPUD1, HEXA, HGS, HIC2, HIF1AN, HIP1, HIPK1, HIPK2, HK1, HK2, HLA-C, HMG20A,
HMGA2, HMGCL, HMGCS1, HMGCS2, HMGN2, HMGN4, HNF4A, HNRNPC, HNRNPDL, HNRNPU, HNRNPUL1, HNRNPUL2, HOMEZ, HOXA11, HOXA3, HOXA9, HOXB13, HOXB9, HOXC10, HP1BP3, HPCAL1, HS3ST3B1, HSBP1, HSD17B10, HSP90AA1,
HSPA13, HSPB8, HSPH1, HYCC2, HYOU1, IAPP, IBA57, IBTK, ICA1L, ICOSLG, ID3, IER3IP1, IFNAR2, IFRD2, IGDCC4, IGF2, IGF2BP1, IGF2BP2, IGF2BP3, IGFBP4, IGFBP5, IKBIP, IKBKB, IKZF2, IL6R,
ILF2, ILK, ILRUN, IMPDH1, INCENP, INO80D, INPP5K, INSIG1, INTS6, IP6K1, IQCE, IQSEC1, IQSEC2, IREB2, IRF2BP2, IRF2BPL, IRF4, IRGQ, ISCU, ITGA10, ITGA2, ITGA6, ITM2C, ITPK1, ITPRIP,
IVD, JADE2, JAK1, JARID2, JCAD, JMJD1C, JMY, JOSD1, JUP, KANSL3, KAT6A, KBTBD2, KCNK5, KCTD12, KCTD13, KCTD15, KCTD19, KDM2A, KDM3B, KDM6A, KDM6B, KHDRBS3, KHNYN, KIAA0232, KIAA0319L,
KIAA0408, KIAA1671, KIAA1958, KIF1B, KIF23, KIF26A, KIF3A, KLC1, KLC2, KLF11, KLF16, KLF3, KLHL2, KLHL21, KLHL31, KLHL42, KMT2C, KMT2D, KMT5A, KPNA3, KPNA6, KRAS, KREMEN1, KRT80, KTI12,
LAMC1, LAMTOR1, LAPTM5, LBH, LDAH, LDLR, LDLRAP1, LHFPL2, LIMD2, LIMK2, LIN28A, LITAF, LMAN1, LMBR1L, LMTK2, LNPK, LONP2, LONRF2, LPGAT1, LPP, LPXN, LRP1, LRP10, LRPAP1, LRRC14,
LRRC32, LRRC58, LRRC61, LRRC8A, LRRC8E, LRSAM1, LSG1, LSM12, LSM14B, LUC7L2, LUZP1, LYSMD1, M6PR, MADD, MAN1A1, MAN1A2, MAP1B, MAP2, MAP2K3, MAP3K21, MAP3K3, MAP4K4, MAP7D1, MAPK1, MAPK11,
MAPKAPK2, MAPRE1, MARCHF5, MARCHF7, MARK2, MARK3, MAU2, MAVS, MAX, MBTD1, MCC, MCM2, MCM3, MDFIC, MEAK7, MECP2, MED1, MED13L, MED21, MED29, MEDAG, MEF2C, MEGF9, METAP1, MEX3A,
MFSD12, MFSD8, MGA, MGAT5, MIB1, MICOS10, MIDEAS, MIDN, MIEF1, MIER2, MIGA1, MINK1, MKI67, MLEC, MLF2, MLLT1, MMP2, MNT, MON2, MPZL1, MRAS, MRFAP1, MRPL34, MRPL42, MRPL9,
MRPS16, MRPS21, MRTFA, MRTFB, MRTO4, MS4A1, MSI1, MSI2, MSN, MSX2, MTCL2, MTERF4, MTFR1, MTG2, MTMR3, MTMR9, MTPN, MTUS1, MX1, MXD1, MXI1, MYADM, MYCL, MYEF2, MYL3,
MYO10, MYO1B, MYO5A, MYO9A, MYO9B, MYORG, MYSM1, N4BP1, NAA60, NACC1, NAMPT, NARS1, NAT14, NAV1, NAV2, NBN, NCAN, NCAPG2, NCBP2, NCOA2, NCOA5, NCSTN, NDUFA7, NDUFS5, NEBL,
NEK8, NEMP1, NES, NF2, NFAT5, NFE2L1, NFIA, NFIB, NFIC, NFIX, NHLRC2, NHSL3, NID1, NIPAL3, NKAPD1, NKX3-1, NLGN2, NLGN3, NOL12, NOL4L, NOL9, NOLC1, NOVA2, NPC2, NPR2,
NPRL3, NR1D2, NR3C1, NR6A1, NRAS, NRCAM, NT5C3A, NT5E, NTN4, NTRK2, NUBPL, NUCB1, NUDCD3, NUDT10, NUDT21, NUFIP2, NUP153, NUP188, NUP50, NUP62, NUP98, NYNRIN, OARD1, OCEL1, OCIAD1,
OGA, OGDH, OGFOD1, OGT, OLA1, OLR1, ONECUT2, OPN3, ORAI2, OSBP, OTUD3, OTUD4, OTX1, P2RY11, PA2G4, PABIR2, PABPC4, PAFAH1B2, PAK2, PAK4, PAK6, PALM2AKAP2, PANK3, PAPOLA, PARP14,
PATL1, PCDH10, PCDH18, PCDH19, PCDH9, PCDHGC3, PCGF2, PCNX1, PCSK6, PCYOX1, PCYOX1L, PDCD11, PDE2A, PDE3A, PDE4DIP, PDHB, PDIK1L, PDK1, PDLIM1, PDLIM5, PDP1, PDPK1, PDPN, PDPR, PDXK,
PDZD8, PEDS1-UBE2V1, PEF1, PEG10, PELP1, PER1, PERP, PES1, PGAP2, PGAP4, PGK1, PHACTR2, PHC1, PHC2, PHC3, PHF8, PHLDB2, PHTF2, PIDD1, PIK3R2, PIKFYVE, PIM1, PIP4K2B, PIP5K1C, PITHD1,
PITPNA, PITPNB, PITPNC1, PJA2, PKD1, PKM, PKNOX2, PKP4, PLAGL1, PLAGL2, PLAT, PLAU, PLBD2, PLCB1, PLEK, PLEKHO2, PLOD2, PLPP3, PLPPR2, PLXNA1, PLXNA2, PLXNB2, PLXND1, PNKD, PNMA2,
PNPLA8, PNRC2, PODXL, POLDIP3, POLR1F, POLR1G, POLR2A, POLR3A, POM121, PPFIBP1, PPIL2, PPIL4, PPM1A, PPM1B, PPM1L, PPP1R21, PPP2R1A, PPP2R1B, PPP2R2A, PPP2R5A, PPP3R1, PPP4R3A, PPP6R3, PPTC7, PRCP,
PRELID3B, PRELP, PREPL, PREX1, PRKAR1A, PRKAR2A, PRKCA, PRKCH, PRKX, PRMT2IP, PRMT6, PROM2, PROX1, PRP4K, PRRC1, PRUNE1, PSD3, PSEN1, PSMB2, PSMD1, PSMD13, PSME3, PTAR1, PTBP1, PTEN,
PTGFRN, PTMA, PTMS, PTN, PTPA, PTPN1, PTPN11, PTPN18, PTPN3, PTPN4, PTPRJ, PTPRU, PTTG1IP, PUM2, PXN, QSER1, QSOX1, R3HDM1, RAB1A, RAB22A, RAB2B, RAB33B, RAB3D, RAB5A, RAB5B,
RAB6B, RAB7A, RAB8A, RAB8B, RABGAP1, RABL3, RAC3, RACGAP1, RAD23A, RAF1, RAI14, RALA, RALGAPB, RANBP6, RANGAP1, RAP1GAP2, RAPGEF5, RAPH1, RASAL2, RASGRP3, RASSF8, RBBP4, RBFOX1, RBFOX2, RBIS,
RBM15B, RBM33, RBM47, RBM48, RBM5, RCBTB1, RCC2, RCL1, RDH10, REG1A, RELA, RELL1, RERE, REV3L, REXO2, RFX1, RGS4, RHOA, RHOBTB3, RHOF, RHOG, RHOT1, RICTOR, RIMS4, RLIM,
RMND5A, RNASEH2C, RNF114, RNF122, RNF144B, RNF169, RNF187, RNF4, RNF43, RNMT, RNPEP, RNPEPL1, RO60, ROBO4, ROGDI, RPA1, RPA2, RPIA, RPL13, RPL22, RPL37, RPL37A, RPLP0, RPRD1A, RPRD1B,
RPS6KC1, RRP15, RRP1B, RSBN1, RSU1, RTF1, RTL6, RTN4, RTN4R, RUBCN, RUNX3, S100A1, S100A11, S100A14, S100A16, SACK1H, SAE1, SAMD12, SAMD9L, SAR1A, SASH1, SASH3, SBK1, SCAMP1, SCAMP5,
SCARB1, SCD, SCNN1A, SCOC, SCRN1, SDC1, SDC3, SDC4, SDCBP, SEC16A, SEC22C, SEC24A, SEC31A, SECISBP2L, SEL1L, SEMA6A, SENP5, SEPHS1, SEPTIN11, SEPTIN2, SEPTIN9, SERBP1, SERINC1, SERPINB9, SERPINE1,
SERPING1, SERTAD2, SESN1, SESN3, SET, SETD5, SETD7, SETDB1, SF1, SGPL1, SH2D3C, SH3BGRL2, SH3BP5L, SH3PXD2A, SH3PXD2B, SHISA5, SIK1, SIK2, SIK3, SIMC1, SIN3B, SIRPA, SIX5, SKIC3, SLC10A3,
SLC11A2, SLC1A2, SLC23A2, SLC25A23, SLC25A28, SLC25A37, SLC25A39, SLC25A42, SLC25A44, SLC25A5, SLC29A1, SLC2A1, SLC30A5, SLC30A7, SLC35A4, SLC35C1, SLC35E1, SLC36A1, SLC36A4, SLC38A1, SLC38A2, SLC39A14, SLC41A1, SLC43A3, SLC4A7,
SLC5A3, SLC5A6, SLC6A6, SLC6A8, SLC7A1, SLC7A2, SLC7A5, SLC7A6, SLC9A2, SLC9A6, SMAD3, SMAD5, SMAP2, SMARCA1, SMARCAD1, SMARCD1, SMARCD2, SMC2, SMCHD1, SMCO4, SMG7, SNN, SNRPD2, SNTB1, SNTB2,
SNX13, SNX16, SNX27, SNX30, SNX8, SOD2, SOD3, SON, SORBS1, SORBS2, SORT1, SOX4, SOX7, SP1, SP4, SPAG9, SPATA2, SPCS3, SPECC1L, SPIRE1, SPNS1, SPOCK1, SPOPL, SPOUT1, SPRED2,
SPRY2, SPTBN1, SQSTM1, SREK1IP1, SRGAP1, SRGAP2, SRL, SRRM1, SRRM2, SRSF1, SRSF7, SSR1, SSR3, ST3GAL2, ST6GAL1, STARD13, STAT3, STAU1, STIM1, STK36, STK4, STK40, STOM, STRN, STRN4,
STUM, STX12, STXBP1, STXBP4, SUB1, SUFU, SUGP2, SUN2, SURF4, SUSD1, SUZ12, SV2B, SVIL, SVIP, SYNGR3, SYNJ1, SYP, SYT5, SZRD1, TAB1, TAB2, TACC1, TACC2, TAF1, TANC2,
TAOK2, TBC1D13, TBC1D20, TBC1D5, TBC1D9, TBL1X, TBP, TBX15, TCAF1, TCEANC2, TCF12, TCF25, TCP1, TCP11L1, TEAD1, TENT5A, TENT5C, TET3, TEX261, TFAM, TFPI, TFRC, TGFBI, TGFBR1, TGFBR2,
TGFBR3, TGIF2, TGM2, TGOLN2, THBD, THRA, THY1, TIA1, TIAL1, TIMM10B, TIMP2, TINAGL1, TJAP1, TJP1, TLE1, TLE3, TLL1, TLNRD1, TM2D2, TM2D3, TM9SF3, TM9SF4, TMBIM1, TMBIM6, TMED2,
TMED5, TMEM106B, TMEM109, TMEM127, TMEM130, TMEM135, TMEM138, TMEM141, TMEM167A, TMEM184B, TMEM214, TMEM223, TMEM248, TMEM250, TMEM50B, TMEM59L, TMEM63C, TMOD3, TMPPE, TMPRSS2, TMT1B, TMX3, TNFAIP1, TNFRSF10B, TNFRSF10D,
TNFRSF21, TNFSF12, TNIK, TNPO1, TNRC6A, TNRC6B, TOMM22, TOMM34, TOP2A, TOPBP1, TP53, TPI1, TPM3, TPM4, TRAF3, TRAM2, TRAPPC1, TRAPPC10, TRAPPC13, TRAPPC6B, TRIM16, TRIM5, TRIM65, TRIOBP, TRIP6,
TRIR, TSHZ1, TSKU, TSPAN12, TSPAN14, TSPAN4, TSPAN9, TSPYL1, TTC28, TTC31, TTL, TTYH2, TUBA1C, TULP4, TXLNA, TXNDC15, TXNRD1, UBA1, UBA3, UBE2G1, UBE2R2, UBE2V1, UBE2W, UBE2Z, UBE3B,
UBE3C, UBFD1, UBL3, UBN1, UBN2, UBR4, UBTF, UBXN2A, UBXN2B, UBXN4, UCK2, UEVLD, UFM1, UHMK1, ULK1, ULK2, UNKL, UPF1, USF3, USP2, USP33, USP36, USP6NL, UTP14C, UTP23,
UTP25, UTY, VAMP2, VANGL2, VASH2, VAT1, VCF1, VCL, VCP, VGF, VKORC1, VMA12, VPS13B, VPS13C, VPS8, WAC, WAPL, WBP1L, WDFY3, WDR26, WDR36, WDR48, WLS, WNT5A, WNT7B,
WRAP73, WWC1, WWP2, XBP1, XIAP, XIRP1, XPO7, YAP1, YARS1, YEATS2, YIPF4, YOD1, YPEL5, YTHDF3, YWHAB, YWHAG, YWHAQ, Z83844.1, ZBED3, ZBED4, ZBED6, ZBTB21, ZBTB26, ZBTB39, ZBTB4,
ZBTB5, ZBTB6, ZBTB7A, ZC3H11A, ZC3H13, ZCCHC14, ZCCHC24, ZFAND5, ZFHX2, ZFP30, ZFP36L1, ZFPL1, ZFR, ZFYVE26, ZHX3, ZIC1, ZIC2, ZIC5, ZKSCAN1, ZKSCAN8, ZMAT1, ZMAT3, ZMIZ1, ZMIZ2, ZNF101,
ZNF106, ZNF12, ZNF142, ZNF2, ZNF217, ZNF24, ZNF264, ZNF275, ZNF280C, ZNF282, ZNF362, ZNF37A, ZNF445, ZNF473, ZNF500, ZNF512B, ZNF555, ZNF562, ZNF571, ZNF574, ZNF587, ZNF589, ZNF605, ZNF618, ZNF623,
ZNF629, ZNF652, ZNF672, ZNF687, ZNF692, ZNF746, ZNF791, ZNF805, ZNF875, ZNF91, ZNFX1, ZNRF2, ZNRF3, ZRANB2, ZSWIM4, ZYG11B
